# ZIM3 (zinc finger imprinted 3)

Organism: Homo sapiens
Source: ChEA3, GTEx co-expression library
Content: the 300 genes whose expression follows the factor's most closely across GTEx samples

Co-expressed genes (300):
RNF17, STK31, MOV10L1, DMRTB1, DCAF4L2, DMRTC2, CCDC172, MAJIN, EXD1, ZNF541, ASZ1, FKBP6, TERB1, EID3, DDX4, HORMAD2, KCTD19, MEIOB, DAZL, TSPYL6, SYCP3, SMC1B, USP29, TDRG1, IHO1,
SPATA22, ZCWPW1, DCAF4L1, DMRT1, RBM46, USP26, ADAD2, RBMXL2, TRIM60, C5orf47, DSCR8, TEX14, ZPBP2, HSF2BP, LINC01206, KRABD1, SAYSD1, LEF1-AS1, SPINK2, TCAM1P, MAEL, NUP210L, PASD1, CCDC87, KDM4D,
SLC25A31, TOPAZ1, SYNGR4, SYCP1, TEX30, CCDC158, SRRM2-AS1, SYCE3, DNAAF8, PHF7, PPM1G, RPL39L, HORMAD1, PRAME, LINC02901, BOLL, GGA1, YBX2, PFN4, COX8C, WDR62, LINC00837, STAG3, FAR2P1, PRR23A,
DNAJC5G, TBL2, MORC1, LINC01606, TAF7L, HDGFL1, SPDYA, KASH5, ZMYND10, AURKC, FMR1NB, HSF5, MAGEC2, GSTM3, GTSF1, MRGBP, STKLD1, SSX3, C16orf95, LINC01815, C9orf43, FAM228A, GPR137, WDR87, SPATA33,
SHCBP1L, DPEP3, PSMA8, ZPBP, PRPS1L1, MEIOC, DRC10, CTCFL, C1orf56, LINC00567, TDRD1, TKTL2, GDPD4, GLB1L, CCDC157, IZUMO4, ZNF560, PCSK4, ZNF729, NAA11, MARCHF11, RPL10L, AGBL5, TUBB4B, ACTL8,
FAM225A, TMEM225B, TDRD5, INCA1, TESMIN, LINC00879, DYNLRB2, DNAH8, SLC25A3P1, TDRD12, SPESP1, CCDC42, KIF24, TEX101, MAGEC1, CATSPERD, COX6B2, ACRBP, ADAM2, RGPD3, SLC9B1, TUBA3C, ZNF473, SLC6A16, RNF32,
FNDC11, CATSPERE, MARCHF10, CHCT1, CATSPERG, C16orf90, SPATA31D1, IFT122, LRWD1, IL13, DPY19L2P2, LINC00661, MEIOSIN, PABPC3, CFAP184, PRR19, PIWIL2, MAGEA4, SYCE1, LINC01191, REC114, TTC21A, COX7B2, FBXW5, ATP8B5P,
C2orf78, DRC7, LRRC36, FAM186B, LINC01838, REXO5, CETN1, CCER1, KDM5B, ROPN1, TERB2, FBXO24, ALKBH7, TMPRSS12, KIF4B, ABHD1, C1orf167, RUVBL2, SPATA8, TDRD10, MYADML, LINC01019, CAPN11, NUTM1, ANHX,
LDHAL6B, MROH2B, DRC5, TSGA10, TPD52L3, DUSP15, TSACC, SPO11, TEX19, LINC00905, C1orf94, TCP10L3, C18orf63, SPACA1, MAGEB2, LDHC, SPA17, ACR, EFCAB6, MEX3B, PKDREJ, ZC2HC1C, FAM225B, AXDND1, KRT18P55,
ERICH6, POM121L2, ODF2, FOXN4, TMEM239, LINC00477, MCHR2-AS1, PPP3R2, SLCO6A1, LINC01015, ZFAND4, DEUP1, CCDC116, IQUB, ADAM30, RBAKDN, CCHCR1, BOD1L2, RNF113B, CFAP53, CALR3, RSPH6A, LRRC27, PRDM9, BRDT,
PIWIL1, CMTM2, FAM217A, PRKACG, SEPTIN12, PIH1D2, LCA5L, KLHL10, PAPOLB, BTG4, C5orf58, PCYT2, LINC00930, LINC00301, TULP2, LRRIQ3, PAOX, SPACA4, CCDC136, CATSPERT, CABYR, ODAD4, ACRV1, LINC00658, SPATA19,
RAD51AP2, OR2H1, PDHA2, SPATA4, SPATA16, SOX30, RBMXL3, DNM1P46, ABCA17P, SENP1, SYCE2, LINC00654, ERICH2, TTC29, SMKR1, ACTL7B, NUP188, PRRC2A, MAGEB6, SCAND3, RGS22, TGIF2LY, GRK4, FBRS, LYZL4
